Organism: Mus musculus
Source: Gene Ontology annotations
Aspect: biological process
Evidence codes: IEA electronic annotation; IGI genetic interaction; IMP mutant phenotype; ISO sequence orthology

Genes annotated directly (11):
- Cdc42 (cell division cycle 42): involved in, IMP PMID:25197047; IMP PMID:31219639
- Edn1 (endothelin 1): involved in, IMP PMID:25197047; IMP PMID:31219639
- Ednra (endothelin receptor type A): involved in, IMP PMID:25197047; IMP PMID:31219639
- Fyn (Fyn proto-oncogene, Src family tyrosine kinase): involved in, IGI with Nox4 PMID:27525436; IEA; ISO
- Nox4 (NADPH oxidase 4): involved in, IGI with Fyn PMID:27525436; IEA; ISO
- Ppcs (phosphopantothenoylcysteine synthetase): involved in, IEA; ISO
- Sgcd (sarcoglycan, delta (dystrophin-associated glycoprotein)): acts upstream of or within, IMP PMID:23695275
- Trex1 (three prime repair exonuclease 1): acts upstream of or within, IMP PMID:15254239
- Wwtr1 (WW domain containing transcription regulator 1): involved in, IMP PMID:23918388; IEA
- Yap1 (yes-associated protein 1): involved in, IMP PMID:23918388; IEA
- Znhit1 (zinc finger, HIT domain containing 1): involved in, IMP PMID:35167494

Further genes annotated to more specific terms (95):
- 3425401B19Rik (RIKEN cDNA 3425401B19 gene)
- Abcc9 (ATP-binding cassette, sub-family C member 9)
- Ace (angiotensin I converting enzyme)
- Actc1 (actin, alpha, cardiac muscle 1)
- Ank2 (ankyrin 2, brain)
- Ankrd11 (ankyrin repeat domain 11)
- Atg5 (autophagy related 5)
- Atp1a3 (ATPase, Na+/K+ transporting, alpha 3 polypeptide)
- Atp1b1 (ATPase, Na+/K+ transporting, beta 1 polypeptide)
- Cacna1c (calcium channel, voltage-dependent, L type, alpha 1C subunit)
- Cacna1d (calcium channel, voltage-dependent, L type, alpha 1D subunit)
- Cacna2d1 (calcium channel, voltage-dependent, alpha2/delta subunit 1)
- Cacnb2 (calcium channel, voltage-dependent, beta 2 subunit)
- Camk2d (calcium/calmodulin-dependent protein kinase II, delta)
- Casq2 (calsequestrin 2)
- Cav3 (caveolin 3)
- Csrp3 (cysteine and glycine-rich protein 3)
- Cxcr4 (C-X-C motif chemokine receptor 4)
- Dlg1 (discs large MAGUK scaffold protein 1)
- Dmd (dystrophin, muscular dystrophy)
- Dnm1l (dynamin 1-like)
- Ext1 (exostosin glycosyltransferase 1)
- Ext2 (exostosin glycosyltransferase 2)
- Gaa (glucosidase, alpha, acid)
- Gata6 (GATA binding protein 6)
- Gja5 (gap junction protein, alpha 5)
- Gpd1l (glycerol-3-phosphate dehydrogenase 1-like)
- Gpx1 (glutathione peroxidase 1)
- Grk2 (G protein-coupled receptor kinase 2)
- Gsn (gelsolin)
- Kcna5 (potassium voltage-gated channel, shaker-related subfamily, member 5)
- Kcnd3 (potassium voltage-gated channel, Shal-related family, member 3)
- Kcne1 (potassium voltage-gated channel, Isk-related subfamily, member 1)
- Kcne2 (potassium voltage-gated channel, Isk-related subfamily, gene 2)
- Kcne3 (potassium voltage-gated channel, Isk-related subfamily, gene 3)
- Kcne4 (potassium voltage-gated channel, Isk-related subfamily, gene 4)
- Kcne5 (potassium voltage-gated channel subfamily E regulatory subunit 5)
- Kcnh2 (potassium voltage-gated channel, subfamily H (eag-related), member 2)
- Kcnj2 (potassium inwardly-rectifying channel, subfamily J, member 2)
- Kcnj5 (potassium inwardly-rectifying channel, subfamily J, member 5)
- Kcnj8 (potassium inwardly-rectifying channel, subfamily J, member 8)
- Kcnn2 (potassium intermediate/small conductance calcium-activated channel, subfamily N, member 2)
- Kcnq1 (potassium voltage-gated channel, subfamily Q, member 1)
- Klk1b1 (kallikrein 1-related peptidase b1)
- Map2k3 (mitogen-activated protein kinase kinase 3)
- Map2k6 (mitogen-activated protein kinase kinase 6)
- Met (met proto-oncogene, receptor tyrosine kinase)
- Mtor (mechanistic target of rapamycin kinase)
- Mybpc1 (myosin binding protein C, slow-type)
- Mybpc3 (myosin binding protein C, cardiac)
- Myh6 (myosin, heavy polypeptide 6, cardiac muscle, alpha)
- Myh7 (myosin, heavy polypeptide 7, cardiac muscle, beta)
- Myl1 (myosin, light polypeptide 1)
- Myl2 (myosin, light polypeptide 2, regulatory, cardiac, slow)
- Myl3 (myosin, light polypeptide 3)
- Myl4 (myosin, light polypeptide 4)
- Myl7 (myosin, light polypeptide 7, regulatory)
- Nedd4l (neural precursor cell expressed, developmentally down-regulated gene 4-like)
- Nkx2-5 (NK2 homeobox 5)
- Nup155 (nucleoporin 155)
- Pik3ca (phosphatidylinositol-4,5-bisphosphate 3-kinase catalytic subunit alpha)
- Pkp2 (plakophilin 2)
- Ppp1r13l (protein phosphatase 1, regulatory subunit 13 like)
- Psen2 (presenilin 2)
- Ramp3 (receptor (calcitonin) activity modifying protein 3)
- Rangrf (RAN guanine nucleotide release factor)
- Rps6ka2 (ribosomal protein S6 kinase A2)
- Ryr2 (ryanodine receptor 2, cardiac)
- Scn1a (sodium channel, voltage-gated, type I, alpha)
- Scn1b (sodium channel, voltage-gated, type I, beta)
- Scn2b (sodium channel, voltage-gated, type II, beta)
- Scn3b (sodium channel, voltage-gated, type III, beta)
- Scn4b (sodium channel, type IV, beta)
- Scn5a (sodium channel, voltage-gated, type V, alpha)
- Sgcg (sarcoglycan, gamma (dystrophin-associated glycoprotein))
- Sgcz (sarcoglycan zeta)
- Slc1a1 (solute carrier family 1 (neuronal/epithelial high affinity glutamate transporter, system Xag), member 1)
- Slc8a1 (solute carrier family 8 (sodium/calcium exchanger), member 1)
- Slc9a1 (solute carrier family 9 (sodium/hydrogen exchanger), member 1)
- Smad5 (SMAD family member 5)
- Snta1 (syntrophin, acidic 1)
- Sod1 (superoxide dismutase 1, soluble)
- Srsf1 (serine and arginine-rich splicing factor 1)
- Tcap (titin-cap)
- Tnnc1 (troponin C, cardiac/slow skeletal)
- Tnni1 (troponin I, skeletal, slow 1)
- Tnni2 (troponin I, skeletal, fast 2)
- Tnni3 (troponin I, cardiac 3)
- Tnnt2 (troponin T2, cardiac)
- Tpm1 (tropomyosin 1, alpha)
- Trdn (triadin)
- Ttn (titin)
- Uty (ubiquitously transcribed tetratricopeptide repeat containing, Y-linked)
- Vegfb (vascular endothelial growth factor B)
- Zfas1 (zinc finger, NFX1-type containing 1, antisense RNA 1)

GO term: heart process
A circulatory system process carried out by the heart. The heart is a hollow, muscular organ, which, by contracting rhythmically, keeps up the circulation of the blood. The heart is a hollow, muscular organ, which, by contracting rhythmically, keeps up the circulation of the blood.
Identifier: GO:0003015
Parent terms: is a circulatory system process
Child terms with annotated genes: heart contraction (96); G protein-coupled receptor signaling pathway involved in heart process (1)
